glandular epithelial cell differentiation
Mus musculus, Gene Ontology annotations

The process in which a relatively unspecialized cell acquires specialized features of a glandular epithelial cell. A glandular epithelial cell is a columnar/cuboidal epithelial cell found in a two dimensional sheet with a free surface exposed to the lumen of a gland.

Identifier: GO:0002067
Parent terms: is a columnar/cuboidal epithelial cell differentiation
Child terms with annotated genes: glandular epithelial cell development (4); thyroid-stimulating hormone-secreting cell differentiation (4); secretory columnal luminar epithelial cell differentiation involved in prostate glandular acinus development (4); squamous basal epithelial stem cell differentiation involved in prostate gland acinus development (2); adrenal chromaffin cell differentiation (2); acinar cell differentiation (2)
Aspect: biological process
Evidence codes: IMP mutant phenotype

Genes annotated directly (3):
- Ext1 (exostosin glycosyltransferase 1): acts upstream of or within, IMP (part of stomach development) PMID:29700203
- Il31ra (interleukin 31 receptor A): acts upstream of or within, IMP (occurs in goblet cell; occurs in intestine) PMID:19414760
- Nkx6-3 (NK6 homeobox 3): acts upstream of or within, IMP (results in acquisition of features of type G enteroendocrine cell) PMID:18347062

Further genes annotated to more specific terms (18):
Ascl1, Fgfr2, Wdr77, Bmp2, Fgf8, Prox1, Fgf2, Insm1, Wnt4, Rara, Notch1, Trp63, Foxa1, Rarg, Zfp800, Rxra, Rarb, Gpat4
